Transcription factor: ZNF749 (zinc finger protein 749)
Species: Homo sapiens
Database: ChEA3, Enrichr query co-occurrence library
Content: the 300 genes that most often appear with the factor in gene lists submitted for enrichment analysis

Co-occurring genes (297):
EGR1, BHLHE40, ZNF551, ZNF549, NCOA3, ABCB1, LRIG1, POLR1B, ZNF121, CHEK2, GNPDA1, POLR1G, AURKB, GDF15, ZNF776, FZD9, ZNF543, PMEL, ZNF17, ZIK1, LCOR, ZNF470, HOOK2, ZNF417, BTF3P11,
FANCA, FOS, ZNF544, BRCA2, PKN1, GPT2, FEM1C, ZNF28, SLC7A5, ZNF607, ZNF253, ZNF221, PXDN, DLGAP5, ZNF780B, CPA4, ZNF529, SLC7A11, ZNF814, ZNF682, DDR2, CENPF, CISD2, ZNF566, ZNF649,
ZNF461, ZNF460, MELTF, MAP3K9, ZNF234, MYC, MCM4, ZNF345, SRCAP, TWNK, ZNF695, CELSR1, PDPK1, CADPS2, ZNF8, HELLS, ZNF480, ARHGAP42, ZNF264, SGK3, HHAT, ZFP82, CHD6, MRPL36, DEPDC1B,
SMIM29, ZNF134, MCM3, SLC39A10, KNL1, KBTBD8, ZNF235, MRPS12, ZNF772, ZNF85, ZNF570, TGFBR3, POLR2D, PMAIP1, ZNF528, ZNF530, EXO1, DPH2, ID3, CHRNA5, POPDC1, ZNF616, ZNF426, ZNF165, SERPINB8,
BUB1B, PIGU, RAD54L, DCTPP1, LGALS12, ZNF416, FAM111B, ZNF419, ZNF573, ZNF550, ZNF600, CABLES1, RTKN2, ZNF738, ZNF845, COLEC11, CXCL10, MLF2, NLE1, ZNF585B, ZNF431, SUV39H2, LRP8, GAN, BCOR,
ZNRF3, ZNF202, ZFP69B, DMTF1, DDIT4, WDHD1, ZNF211, ZNF256, TICRR, THBS1, RAVER2, SINHCAF, CENPU, KCNH4, DHX33, ZNF304, ZNF138, ZNF773, ZNF587, ZNF154, RRP15, TRAF3, PCDHB16, MRPS7, RRM2,
TFAP4, ZNF195, ITM2C, SLC16A1, PLEKHA5, DLEC1, PRIM1, IL7R, RNF125, ZNF548, ZNF155, ZNF675, FAM135A, ASPM, EPRS1, VSIG2, ZFP14, MX1, ZNF471, ZNF132, ZNF519, HECA, MDN1, NOL6, FGFR1,
CDC6, H2AC6, ZNF420, MCF2L2, ZNF468, ZNF43, ZNF273, PPP1R15A, SLC2A3, BEND3, PFAS, ZNF667, ZNF343, ZNF329, ZNF850, CCDC138, E2F7, ATAD5, BIRC5, TNFRSF21, DUSP5, ZNF33B, ZNF224, ZNF701, ZNF507,
ZNF613, NR6A1, MRTFA, TXNIP, UNC13A, VEGFA, NOLC1, ZNF45, ZNF584, ZNF493, ZNF813, CHAC1, LHFPL3, NFXL1, BCL11A, SOX4, MSH2, PPRC1, FOSL1, ZNF594, ZNF141, ZNF708, ZNF805, SLC19A2, SLC7A1,
PGM2L1, FZR1, DDIT3, TOP2A, FASN, POLK, RRP1B, SEMA6A, ZNF674, ZNF527, PUS1, PRKCSH, UGCG, UBIAD1, EXPH5, ZBTB24, SHMT2, ERBB3, USP36, POLR3G, ZNF786, ZNF793, IPO5, DAPK1, UBE2T,
CCND1, FAM161A, CDK5R1, CBS, ZFP36L2, ABLIM1, ZNF423, ZNF547, ZNF485, ZNF440, CHAF1B, DTL, LOXL2, CENPE, SLC25A15, KIT, URB2, KIF23, CDC25A, GTPBP4, ZSCAN12, SCN8A, NEURL1, ZNF227, ZNF678,
ZNF836, NARS2, MKI67, IRS2, MCM5, SYNE1, MYBBP1A, ADGRV1, CKS2, NUP155, PRKDC, VARS1, PRKG1, CEMIP2, ZNF586, SLC22A5, ZNF107, ZNF266, ZNF567, ZNF620, EPHA4, BUB1
